Organism: Homo sapiens
Source: ChEA3 tissue library, skin
Content: genes co-expressed with the factor in samples of this tissue

Co-expressed genes (300):
SLIT3, NFIC, PDGFRB, ISLR, ADGRA2, MMP2, LRP1, SKI, ANGPTL2, PLPP3, CYB5R3, MXRA5, COL6A2, FBLN2, COL6A1, TMEM119, PCDHGB7, PRELP, PODN, MTSS2, RAB3IL1, CYBRD1, HGSNAT, AEBP1, VSTM4,
SOD3, THRA, PLBD2, TNS2, LRRC32, VASN, COL8A2, SSC5D, TIMP2, KANK2, CSF1, ADRA2A, CD248, HTRA1, ZCCHC24, MRC2, PACS1, SERPING1, TNFSF12, LRP10, STS, IGFBP4, GREM2, HSPB6, FMOD,
C1R, CTDSP2, LAMP1, SNX9, IL1R1, THBS2, OSBPL5, RSPO3, MAN2B2, MXRA8, NFASC, PAM, LAMB2, ACKR4, PIP5K1C, NFATC4, ENG, ABL1, TWIST2, A4GALT, ZMIZ1, NTN1, SAMD4B, MEGF6, ADAM33,
MLLT1, ZBTB47, LOXL1, OSR1, SORBS3, MRGPRF, IQSEC1, MFAP4, PLXND1, RCAN2, LTBP2, PRRX1, MEF2D, TNFRSF1A, TP53I11, PNMA8B, TRIM8, EHD2, ANTXR1, MGRN1, TNS1, GLIS2, JCAD, SVEP1, ZBTB4,
COLEC12, NDST1, EMILIN1, ZDHHC1, COL12A1, FBLN1, PCOLCE, EPHX1, KCNK15, CNTNAP1, ATN1, PCDHGC3, NUMBL, RIN3, NCOR2, LRP3, PEA15, SCARF2, GLI3, CCDC80, KCNK2, BOC, ARHGAP35, PRKACA, WDTC1,
C1S, CREB3L1, MAPK7, HSPG2, OR1J4, PTPN21, RECK, FBLN5, METRNL, CRTC3, ADAMTS2, PDGFRL, BGN, NUCB1, ARHGEF25, ZNF865, ZER1, DAAM2, PPP1R9B, BACE1, ZHX3, MYO1D, GAS6, SRPX, COL16A1,
FAM20C, LTBP3, H6PD, TNRC18, IDUA, ADGRD1, RERE, RARA, HSPB7, DLGAP4, GRINA, GJD3, CDIPT, LAMA4, CLIP3, SYDE1, ABCA2, ABI3BP, PDZRN3, CLIP2, LMNA, FZD1, COL1A1, EFEMP2, RP11-1212A22.1,
PTGIS, DPT, SNED1, MAN1A1, SHISAL1, LOX, JDP2, EMILIN2, TRIOBP, SECTM1, CIC, PNPLA2, GNA11, MYO1C, DMPK, MYL9, ZNF358, AC234582.2, RP11-958N24.1, CEMIP, RAB11FIP3, CTDSP1, TNXB, TMEM127, MAP4,
SPON2, ANPEP, ST6GALNAC6, NATD1, TBC1D17, PKD1, DVL3, NBL1, RIPOR1, HDAC5, SIX5, TBC1D2B, CD81, RNH1, ITGB5, CYS1, EPAS1, SCAMP4, AC138969.4, ADAMTS10, CALCOCO1, EPB41L1, HSD3B7, ACVRL1, AP2A1,
PCDHGB5, SLC1A7, EVC, CUEDC1, MXRA7, WIZ, TMEM47, PCDHGA12, ADD1, C1QTNF5, CERCAM, SELENON, STAT6, CCN5, KIRREL1, MXD4, LMCD1, MAPKAPK2, RCN3, COL6A3, RRAGA, HNRNPUL1, FNDC1, CTSA, HIC1,
CRTAP, CCDC92, HOXC6, KCND3, TGFBR3, ZYX, VIM, TPCN1, CTIF, ELN, TTC7A, PRRX2, PARVA, FBLN7, CXCL12, ATP8B2, BTBD2, SMPD1, CAMTA2, GAA, ERGIC1, PLXNA4, TFE3, CLPTM1, THY1,
CPZ, LRRC15, MED16, CDON, SRCAP, ECE1, MAPK3, PALM, LMOD1, SDF4, HDAC7, EVA1B, ACE, RASA3, MYADM, PALM2AKAP2, TMEM240, EGFL6, PLPPR2, GALNT15, AKT2, GRID1, TBC1D20, ROR2, ARHGAP23

Transcription factor: NFIX (nuclear factor I X)
